# Noonan syndrome with multiple lentigines 2

Organism: Drosophila melanogaster
Source: Alliance of Genome Resources disease annotations
Evidence codes: IEA electronic annotation

A Noonan syndrome with multiple lentigines that has material basis in heterozygous mutation in the RAF1 gene on chromosome 3p25.

Associated genes (1):
- Raf (Raf oncogene): implicated via orthology, IEA based on RAF1 (Hsa)

Identifier: DOID:0080549
Synonyms: LEOPARD syndrome 2; LPRD2
Parent terms: is a Noonan syndrome with multiple lentigines
